PD229961
Homo sapiens, Probes & Drugs

Targets (6):
- ALDH1A1 (aldehyde dehydrogenase 1 family member A1): biochemical pActivity 5.45
- FFP: biochemical pActivity 4.8
- FTL (ferritin light chain): biochemical pActivity 4.85
- LMNA (lamin A/C): biochemical pActivity 5.1
- MAPT (microtubule associated protein tau): biochemical pActivity 4.4
- NPSR1 (neuropeptide S receptor 1): biochemical pActivity 5.3
